Organism: Homo sapiens
Source: Harmonizome dataset DisGeNET Gene-Disease Associations
Set type: disease
Association: gene-disease associations curated from genetic association studies
Measurement: genetic association by data aggregation from genome-wide association and other genetic association studies

Genes (8):
- BCHE (butyrylcholinesterase)
- HSPA4 (heat shock protein family A (Hsp70) member 4)
- IL25 (interleukin 25)
- IL4 (interleukin 4)
- MYDGF (myeloid derived growth factor)
- PON1 (paraoxonase 1)
- TLR2 (toll like receptor 2)
- TLR4 (toll like receptor 4)

Gene list: Infection By Larvae Of Trichinella Spiralis
Link: https://www.disgenet.org/browser/0/1/0/C3887668
